Disease: immunodeficiency 12
Species: Mus musculus
Database: Alliance of Genome Resources disease annotations
Description: A combined immunodeficiency characterized by decreased titers of specific antibodies and impaired T cells proliferative responses to mitogens that has material basis in homozygous or compound heterozygous mutation in the MALT1 gene on chromosome 18q21.32.
Identifier: DOID:0111988
Synonyms: combined immunodeficiency due to MALT1 deficiency; IMD12
Parent terms: is a autosomal recessive disease; is a combined immunodeficiency
Evidence codes: IEA electronic annotation

Associated genes (1):
- Malt1 (MALT1 paracaspase): implicated via orthology, IEA based on MALT1 (Hsa)
